Chrac-16 (Chromatin accessibility complex 16kD protein)
Drosophila melanogaster, GTRD 18.06

Method: at least one ChIP-seq meta-cluster of the factor in the promoter, -1000 to +100 bp from the transcription start site

Bound genes (1366):
lncRNA:CR43287, CG31431, Hmt4-20, lola, unc-5, CG42361, dpa, CG33792, pod1, CG7747, Abl, Rdh, RhoGAP71E, shep, SLC5A11, mir-2496, Dys, Rev1, CG34126, Alg3, CG32264, CG4820, jigr1, CG13919, tty,
CG12024, Tom7, Bap60, Acat1, Polr2H, glo, mir-4981, CG7484, Hpf1, Gapdh2, CG1662, Wdr37, lncRNA:CR45693, hdm, CG9706, CstF64, Kpc1, Dpit47, Try29F, wrd, Daao1, lncRNA:CR31044, pre-mod(mdg4)-Y, CG18622, CG17982,
Pal1, Usp12-46, CG13016, dpr14, CG4709, CG5500, CG5611, CG7394, CG13058, FucTB, CG9743, CG10804, brat, SLIRP1, Coq4, CG15771, CG33332, Pex10, CG4914, lili, tRNA:His-GTG-1-2, Rpn3, Polr2F, CG2993, lncRNA:CR31840,
Tango2, CG17271, mrva, CG34056, lin-52, e(y)2, CG8892, E(var)3-9, RapGAP1, CG17075, Max, ph-d, snoRNA:Or-aca5, CG7099, CG30373, CG2656, Polr2B, Rcd4, CG2126, tamo, CG15646, AsnRS, CG33229, CG4558, CG8079,
PIG-C, CG17646, CG1523, CG7639, pdgy, osp, Argk1, Dp, nrv1, Hsp26, asRNA:CR43470, CG12643, Pex13, Fer2LCH, PIG-U, Brf, CG31368, anox, CG17294, CG34140, msk, CG15111, CG42245, lncRNA:CR45668, lncRNA:flam,
pre-mod(mdg4)-U, mRpS2, Tsp42Er, hppy, Mec2, peng, CG15701, Grip71, CG2211, CG1640, U2af50, betaggt-I, CG13097, CG8389, CG12194, blw, lncRNA:CR45643, CG1275, Krn, Reck, alpha-Man-Ib, ZnT63C, SNRPG, Sec20, Vha68-1,
Hmbs, Phf5a, IntS4, CG7148, CG6962, Stt3B, Rsbp15, Rab3GAP1, pds5, Sodh2, Irp-1A, CG7744, Uba2, mus312, Lap1, rho-7, M6, Atat, Sox14, tRNA:Gln-TTG-2-1, CG17726, Muted, CG34231, CG6178, CG34038,
qkr58E-3, CG8841, Vha100-2, CG32276, Pex11c, Ufc1, CG44569, CG3788, Tpst, tun, eIF3c, Pyroxd1, Chro, sds22, dlp, CG42374, Ent2, Atg2, Boot, l(3)72Dn, Gk1, Sarm, ERR, alphaCOP, CG10383,
CG2100, CG7632, par-6, levy, RhoGEF4, Lpin, CG32982, CG1774, tank, CG15784, CG8372, CG15237, Karl, Kank, SNF4Agamma, Gdap2, CG18428, Dph1, barc, MRP, OtopLa, l(3)L1231, pre-mod(mdg4)-E, lncRNA:CR43951, lncRNA:CR43399,
conv, Smg5, CG7208, Tcs5, Nup98-96, PAPLA1, Nepl20, CG3071, cindr, PlexA, ed, CG8420, snoRNA:Psi28S-2949, CG3860, Dg, sotv, PIG-M, ND-24, Sirt6, lncRNA:CR45345, lncRNA:CR45541, Rdh1, Hsp27, hfw, CG9471,
lncRNA:CR43644, dpr20, CG5096, DnaJ-H, CG34195, CG44001, RPA1, Stt3A, Z600, CG2816, Dpm2, CG4497, mtSSB, mRpS23, Tmem18, CG5098, Spn88Eb, snRNA:U6:96Ac, CG42381, RnrS, mRpL37, CG3552, Mettl2, CG3337, mir-8,
Cdk4, Nubp2, Msp300, mei-41, Top1, Art3, IleRS, CG2924, CG3032, FBgn0035416, Ube4B, CG4042, mir-282, CG31808, mdy, sti, Snx21, out, ACOX1, elm, CG14968, ninaG, CG6891, aurA, Icmt,
mir-375, CG2961, Idh3b, Sk2, PAN3, Pex16, DCTN6-p27, Orai, Mkp, Coq7, CAH3, Tfb5, Agps, Piezo, Phs, tacc, sofe, cnir, lncRNA:CR44222, Hsc70-4, HPS1, Lipt1, Unr, CG7556, Cap-H2,
Sec6, NHP2, cact, Cip4, CG5281, l(2)34Fd, caly, CG17129, CG15387, lace, prtp, CG4049, CG15019, PIG-F, EMC3, Regnase-1, lncRNA:CR45721, CG12093, ntc, Cyp6u1, frc, Xe7, Polr2J, Tnpo, CG43293,
Vps45, mthl5, CG7988, CG13384, CG33169, Syx4, tutl, asRNA:CR44065, prage, CG13185, cnc, ush, Reg-5, CG3609, Cds, sick, Myo95E, CG1635, CG13390, dco, CG5068, snoRNA:U49:66Da, TfIIB, mRpS10, pnut,
SA1, Fhos, pre-mod(mdg4)-C, CG4707, Arl1, CG31381, lncRNA:CR44810, Hrd3, RpL35, FBgn0259700, Ciao1, Glyp, FBgn0259234, tou, CG11723, CG14100, Prp31, CG9356, Cdk12, CG10898, MYPT-75D, twf, CG7029, CG2004, Ipk2,
SCOT, CG2186, CG44000, fws, phr6-4, CG11710, CG5254, scaRNA:MeU5-C46, bves, Ing5, MFS10, MagR, CG33995, CG11839, CG8419, CG12942, bcd, Adhr, Mettl5, CG7218, mRpL41, CG42260, Flo2, SMC2, elav,
Spc25, Dlc90F, RhoGDI, CG11151, Atg7, Wdr24, lncRNA:CR44339, CG6511, FBgn0086031, Sec5, RpS5a, lncRNA:CR45650, lncRNA:CR44700, CG42232, CG10527, CG5131, CG13101, Pdp, lncRNA:CR45251, nej, pad, CG7627, CG13921, Prx4, pre-mod(mdg4)-AE,
Tak1, CG10660, CG10098, CG12379, CG43345, CG32767, P5CDh1, CG10467, CG14434, bif, CG7220, ms(3)K81, CG4658, ND-MWFE, CG7183, Kaz, RpL14, CG9338, hpo, for, lute, Dic1, RpS10b, psq, PPO3,
Vha16-5, Kal1, dUTPase, Pax, CG12129, SerRS, CG2614, AANATL7, CG31917, FBgn0028336, Pex11ab, Nup160, His2Av, CR15345, CG42380, pont, msi, CG5515, CG15141, CG13887, Ucp4A, loj, CG3348, Fsn, Trmt6,
lncRNA:CR43144, pbl, Ppt1, Act5C, SMC6, Faf2, mRpS6, CG3587, ThrRS, CG7841, Pgant1, Atg18a, mrt, CG1907, RpS20, chb, Eip75B, Coa8, Atg4b, Dus3, CG9586, lncRNA:CR43949, Treh, CG10165, r2d2,
Mcm2, Lmpt, CG32243, Dad1, Cnep1r2, CG4022, CG8298, Adgf-A2, lncRNA:CR32660, CG7737, CG9948, eIF2Bbeta, CG8135, asRNA:CR45281, CG4860, Gorab, tst, Rbsn-5, rdog, Liprin-beta, Amun, asRNA:CR44169, CG31855, wfs1, pre-mod(mdg4)-AD,
wgn, EMC6, CG32022, P58IPK, CG13689, CG1105, CG3009, chif, CG7656, lncRNA:CR44619, CG13126, Prps, Pih1D1, Toll-7, CG3857, CG18476, CG17778, Vps15, Fkbp14, GstE13, CG31174, lncRNA:CR46258, lncRNA:CR43650, CG16974, CG12935,
GCS2beta, FBgn0259704, CG2608, NimC4, CG10628, sut1, X11L, lncRNA:CR42794, SuUR, nord, Cog3, Fam92, pix, CngA, CG10555, grsm, Rrp6, CG33170, armi, org-1, RabGGTa, CG14762, Ype, ver, CG1142,
CG11357, APP-BP1, CG6928, CG33116, CG9662, RpL23A, amon, Ugalt, rau, CG10600, Fbxo42, Zfrp8, RpL11, Vlet, CG8188, Cad96Cb, CenG1A, tRNA:Asp-GTC-1-4, Pdhb, pico, Tapdelta, RhoBTB, lncRNA:CR45595, AMPdeam, Rpe,
CG10602, CG17221, Irbp18, row, CAP, Tsp3A, Exd2, RanGAP, CG3902, sea, sm, Tim17b1, CG3437, spn-A, mRpL24, CG3909, tai, CG8036, Ns2, wmd, COX5A, Seipin, Alh, CG13038, CG9498,
CG10338, scny, CG18128, CG13933, CG4338, sgll, Ide, lig, CG32448, Ids, Pex6, CG13018, NiPp1, CG15717, Ptpmeg, MED27, CCHa1-R, stet, tRNA:Tyr-GTA-1-7, asRNA:CR44512, LeuRS-m, spidey, TfIIA-L, Pgk, Cdc16,
IntS6, didum, lncRNA:CR45660, Ykt6, BBIP1, CG42394, senju, asRNA:CR44031, DUBAI, ds, CG42837, brun, CROT, CG17260, alien, CG17896, east, Rrp40, Pgm1, CG9981, CG6415, mAcon1, RhoGAP93B, Gmppa, CG9393,
PolD2, Oatp30B, aph-1, Best1, CG14671, Rab5, CG7806, rdgC, sloth2, Tsp42El, CG3744, gish, Cbs, ebi, CG8353, Patsas, Rbp1, Galk, snoRNA:Psi28S-2444, Lon, AsnS, lncRNA:CR43704, CG8209, CG12099, Sf3b6,
CG3104, Dpy-30L1, Sox100B, garz, Tusp, RluA-1, Idh3g, Xbp1, CG18549, sls, CYLD, Ip6k, RhoGAP16F, SF2, CG2921, orb, snoRNA:U49:66Db, SkpA, Pomp, Ptpmeg2, CG3588, FBgn0259705, RpL26, Sans, Cap-D2,
Bgb, E(spl)mdelta-HLH, Ufd4, brm, cm, Lamtor3, vri, CG3434, sau, CG12253, Src64B, Rab39, PTPMT1, CG12118, Rnp4F, CG42307, CG3792, FBgn0037010, CG8142, CG32075, CG8202, TBC1d7, Taf5, eIF4EHP, FBgn0036999,
bark, lncRNA:CR45906, bib, pck, CG15118, lncRNA:CR43626, E(spl)m3-HLH, Zn72D, FBgn0035987, mgl, bgcn, asRNA:CR45999, CG7668, PCNA2, Eno, CG34150, sp3, Mau2, Nelf-A, TppII, jar, spi, tRNA:Leu-CAA-2-2, rumi, ND-B17,
CG33514, CHES-1-like, egl, Gbs-70E, Adh, Pis, CG31224, Atg8a, Svil, fray, Vps50, aru, IntS11, Rtca, Chchd2, CG4766, pll, CG13392, Acsf2, asRNA:CR43481, CG4586, ASPP, lncRNA:CR44867, Bub3, gro,
CG1812, lncRNA:CR44723, Mob2, pre-mod(mdg4)-X, RpL34b, mlt, eRF1, CG7536, Grx5, CG31886, CG31650, yin, CG45064, CG5953, CG8320, CG1792, Acbp1, FBgn0032361, Rbbp5, Dpp10, Ndf, CG45065, Fer1HCH, CG10324, yps,
CG44286, Charon, CG11362, Ogg1, CG13850, CG15390, snRNP-U1-C, MED7, coro, moody, Arp3, magu, Tsp42Eg, NK7.1, Gprk2, Mic26-27, l(2)37Bb, Dp1, CG3740, FBgn0033356, CG3253, brwl, pre-mod(mdg4)-AB, sloth1, CG4911,
slv, Larp7, Ssl1, CG43736, CG14711, neb, htk, pigs, CG32590, Reps, 140up, FBgn0001974, lncRNA:CR44366, betaTub56D, sdk, CG11089, Elp6, Rint1, CG6345, CG10068, Herp, TP53INP, gukh, lncRNA:CR44498, Sec61alpha,
CG6805, cuff, Mnat9, mRpS7, CG5757, CG10077, CG31875, Fbw5, sgg, chas, lqfR, CG13994, lncRNA:CR44651, Phyhd1, CG7379, l(3)psg2, muskelin, CG11309, CG4942, tinc, Pde6, Lk6, Sema1a, Smyd3, CG8490,
Lectin-galC1, ced-6, dnc, CG1236, Ndfip, InR, Msr-110, MFS18, Duox, asRNA:CR45682, CG14352, D19B, Edem2, snoRNA:Psi28S-2562, Obp99b, Gas41, Hmg-2, ball, Msh6, Mur2B, CG43163, GILT2, temp, tefu, CG1785,
lncRNA:CR44149, Gart, CG7330, tRNA:Met-CAT-1-2, Pi3K21B, fzr, pre-mod(mdg4)-V, asRNA:CR44429, scat, CG18661, CG42542, CG1647, Ldh, RpS25, Tsp42Eq, Bem46, bbg, Abi, Samuel, CG46311, eIF5B, CG8360, CG6204, Uhg4, CG9399,
CG9147, CG1407, Vps36, piwi, mRpL20, Naus, Cpsf6, CR42875, Tmx3, Etfb, CG10366, CG14610, ND-MNLL, CG8132, FBgn0264816, CG13501, CG12299, SAK, lncRNA:CR45321, IntS10, trio, fsd, NC2alpha, CG4199, CG32115,
CG14818, Sdb, lncRNA:CR45168, CG34417, l(1)G0320, Son, Pgant3, Elp5, CG8034, mbc, CG9921, Helz, Karybeta3, lncRNA:CR45593, Reph, lncRNA:Hsromega, cold, Kap-alpha3, CG31550, lncRNA:CR44331, Ttc1, Cp190, asRNA:CR43257, Mkk4, Nopp140,
EndoG, sff, Srp68, THG, Jwa, Sry-delta, Tsp5D, px, PolE4, Mical, Hs2st, lncRNA:CR42862, CG2519, Ama, Nhe3, Gcn5, asRNA:CR45928, pyx, Tob, CG14965, tth, asRNA:CR43469, C1GalTA, bin3, papi,
CG32100, Mal-A5, lncRNA:CR44895, Adck1, CG10237, sbb, CG7950, CG10147, lncRNA:CR46036, rgn, CG42353, CG4593, CBP, CSN5, apt, CG2811, mars, uno, RpS28b, Naxd, swa, PNPase, ph-p, Fem-1, CCT3,
CG8004, CG10479, CG10747, Glg1, tmod, Nuak, Trp1, CG6966, CG12877, mTor, RpL32, CG11695, CG3281, Tbcd, CG11247, zf30C, imd, Mad, RpS27, CG33331, fok, Sox102F, Tmem63, Mtap, MICAL-like,
CG12016, CG30411, CG11857, cmet, CG12096, Rab18, Tina-1, CG8788, cag, JMJD6, spri, lncRNA:CR42657, Nup37, FBgn0052226, Art8, PIG-Q, CG5910, CG7943, tRNA:His-GTG-1-3, l(2)gd1, M1BP, AP-2alpha, Aptx, Sesn, CG31789,
nebu, dsd, MED30, POSH, CG3358, chn, FBgn0053199, REPTOR, Tango10, CG17977, skd, CG5001, Nrx-1, CG11267, CG13631, Cht11, snoRNA:Me28S-G3255a, CG10584, PIG-A, Mon1, PDZ-GEF, CG32176, Aef1, mRpL34, Hap40,
Snap29, E23, ND-ASHI, Sirt1, CG7071, CG2698, Moe, wake, CG8249, gce, CG43346, Ufsp1, RhoGAP19D, CG1602, CG45089, CG31145, HP4, Hr96, lncRNA:CR45645, Sur-8, ben, RpL17, Pgant9, Zaf1, lncRNA:CR45478,
CG4496, gb, CG3638, CG42671, MED4, PIG-K, Mtl, CG9890, ReepA, CG1943, Asator, CG2017, wda, CG4829, Ada3, snoRNA:Psi28S-1232, goe, CG13901, tral, CHMP2B, CG1827, CG7694, pr, Eogt, mtd,
mxc, Fbxl4, Rpp14a, CG14853, Cht7, Cnx99A, Polr3E, CG7453, CG3045, CG14882, app, Nepl19, CG44838, Fancm, CG10802, TH1, Alg1, CG13896, SCCRO3, CG10274, asRNA:CR45827, tyn, Dus2, Ercc1, faf,
sol, corolla, Hacl, MEP-1, Ino80, rdx, CG2258, Doa, Pex14, RecQ5, tRNA:Tyr-GTA-1-8, Mtch, Epg5, Sptz, Dsp1, Ptpa, PIG-G, Atg9, CG10413, Gpdh1, Cbp20, Rs1, CG5916, pre-mod(mdg4)-W, CG1607,
Rb97D, CG14079, CG11975, SelT, gw, Nelf-E, CG7328, CG43658, Mppe, CG1965, Sptr, lncRNA:CR34335, stumps, RpS21, CG5554, Sfp26Ad, CG32808, Hsp83, Dysb, tin, CG7810, CG45101, snoRNA:Psi18S-1295, Csl4, Arp5,
Gs2, lncRNA:CR44503, Daxx, CG31638, mbl, ITP, CG2246, CG6833, p38a, Rtnl1, Bug22, Atf3, nxf4, CG5815, Lip4, CG5846, Kmn2, dre4, Gmd, Hibch, CG32182, mrj, CG9522, p115, CG12316,
ND-51, Ac78C, sle, CG13876, deltaCOP, SoYb, CG42240, SsRbeta, CG4887, Ac13E, Shc, CG32196, nkd, Btk, CG17834, CG42379, eIF6, alc, bowl, CG15120, sqh, l(3)05822, Pop2, CG2930, GlcT,
asRNA:CR45908, Chd1, fliI, larp, Pdrg1, by, Hs3st-A, lncRNA:CR33218, E(z), mal, CG43273, bbx, dgrn, Npc2b, SCCRO4, CG4743, Kah, Nup133, lncRNA:CR43963, CG42360, Setd3, Inx7, Bulli, Hem, asRNA:CR45264,
SLIRP2, mthl1, CG7789, Taf4, cana, Hexo2, twz, MICU3, Neurl4, Rtel1, Cdk1, Atg17, WASp, CG6550, Pdss2, TRAM
